# ribosomal large subunit binding

Organism: Pseudomonas aeruginosa PAO1
Source: Gene Ontology annotations
Aspect: molecular function
Evidence codes: IBA biological aspect of ancestor; IEA electronic annotation

Binding to a large ribosomal subunit.

Genes annotated directly (4):
- frr (ribosome recycling factor): enables, IBA
- PA4005 (hypothetical protein): enables, IBA
- PA4673 (GTP-dependent nucleic acid-binding protein EngD): enables, IEA
- PA5195 (heat shock protein): enables, IEA

Identifier: GO:0043023
Parent terms: is a ribosome binding
